# GO0008643 carbohydrate transport

Organism: Mus musculus
Source: miEAA, miRWalk GO mature

microRNAs (17):
mmu-let-7b-5p, mmu-miR-101a-3p, mmu-miR-122-5p, mmu-miR-124-3p, mmu-miR-149-5p, mmu-miR-155-5p, mmu-miR-15a-5p, mmu-miR-181a-5p, mmu-miR-181b-5p, mmu-miR-19b-3p, mmu-miR-223-3p, mmu-miR-24-3p, mmu-miR-301b-3p, mmu-miR-30e-5p, mmu-miR-340-5p, mmu-miR-709, mmu-miR-9-5p
